Benign Meningioma
Homo sapiens, DisGeNET, all sources

UMLS: C0281784
Class: Neoplastic Process

Score 0.3 or more (12):
NF2 CST3 CSTB PGR PTEN AKT1 ALAD CTSL HES1 SMO MLLT10 BAP1

Score below 0.1, mostly text-mined (23):
CDKN2A, MKI67, MYC, TP53, CCNB1, DDX3X, FASN, GJA1, HGF, IGF2, IL1B, STMN1, LGALS3, MIF, MMP9, MMP11, PCNA, TIMP1, TIMP3, PRDM2, EGFL6, MIB1, MIR145
